# muscle cell of abdominal 5 ventral oblique muscle 1

Organism: Drosophila melanogaster
Source: FlyBase phenotype annotations (phenotypic class, or the anatomical structure affected)

Any muscle cell (FBbt:00005074) that is part of some abdominal 5 ventral oblique muscle 1 (FBbt:00058646).

Genes whose perturbation gives this phenotype (2):
- insc (inscuteable): insc<3> PMID:7615665
- rho (rhomboid): rho<5> PMID:8426233

Identifier: FBbt:00000837
Synonyms: A5 VO1 cell
Parent terms: is a muscle cell of A1-7 ventral oblique muscle 1; is a abdominal 5 ventral oblique muscle cell; part of abdominal 5 ventral oblique muscle 1
